OLLL
Caenorhabditis elegans, Alliance of Genome Resources curated wild-type expression

Lateral outer labial neurons

Identifier: WBbt:0004445
Parent terms: is a head neuron; is a OLL; part of anterior ganglion (post); part of OL lateral left sensillum

Genes expressed here (71):
- dop-6 (G-protein coupled receptors family 1 profile domain-containing protein): (Nematoda Life Stage, in situ reporter) PMID:20537990; (Nematoda Life Stage, in situ reporter) PMID:33378642
- ceh-41 (Homeobox domain-containing protein): (L4 larva Ce, in situ reporter) PMID:32814896
- ceh-38 (Homeobox protein ceh-38;One cut domain family member): (L4 larva Ce, in situ reporter) PMID:32814896
- odr-2 (Homolog of Odr-2 (Two);Protein quiver;Protein sleepless): (Nematoda Life Stage, in situ reporter) PMID:33378642
- unc-5 (Netrin receptor unc-5): (Nematoda Life Stage, in situ reporter) PMID:10631179
- C33A12.4 (TFIP11): (Nematoda Life Stage, in situ reporter) PMID:15693946
- atg-18 (Autophagy-related protein 18): (Nematoda Life Stage, in situ reporter) PMID:20537990
- che-13 (Intraflagellar transport protein che-13): (Nematoda Life Stage, in situ reporter) PMID:12651157
- exc-7 (RRM domain-containing protein): (newly molted young adult hermaphrodite Ce, expression assay) PMID:32550450
- paqr-1 (Adiponectin receptor protein 1;Progestin and adipoQ receptor-like protein 1): (Nematoda Life Stage, in situ reporter) PMID:20537990
- srh-62 (Serpentine Receptor, class H): (Nematoda Life Stage, in situ reporter) PMID:29293491
- unc-9 (Innexin;Innexin unc-9): (Nematoda Life Stage, in situ reporter) PMID:19621339
- hecw-1 (E3 ubiquitin-protein ligase hecw-1): (Nematoda Life Stage, in situ reporter) PMID:22089131
- flp-3 (TPLGTMRF-amide): (Nematoda Life Stage, in situ reporter) PMID:10612695
- ceh-21 (Homeobox protein ceh-21): (L4 larva Ce, in situ reporter) PMID:32814896
- unc-7 (Innexin;Innexin unc-7): (Nematoda Life Stage, in situ reporter) PMID:19621339
- lim-7 (LIM/homeobox protein lim-7): (L4 larva Ce, in situ reporter) PMID:32814896
- ceh-30 (Homeobox protein ceh-30): (L4 larva Ce, in situ reporter) PMID:32814896
- arl-6 (ADP-ribosylation factor-like protein 6): (Nematoda Life Stage, in situ reporter) PMID:15314642
- ceh-44 (Homeobox protein cut-like ceh-44): (L4 larva Ce, expression assay) PMID:32814896
- ric-4 (Synaptosomal-associated protein): (Nematoda Life Stage, in situ reporter) PMID:20537990
- sri-1 (Serpentine Receptor, class H): (Nematoda Life Stage, in situ reporter) PMID:29293491; (Nematoda Life Stage, in situ reporter) PMID:33378642
- sru-12 (Serpentine Receptor, class U): (Nematoda Life Stage, in situ reporter) PMID:29293491
- arrd-4 (Arrestin C-terminal-like domain-containing protein): (Nematoda Life Stage, in situ reporter) PMID:33378642
- ceh-82 (Homeobox domain-containing protein): (L4 larva Ce, in situ reporter) PMID:32814896
- arl-13 (ADP-ribosylation factor-like protein 13B): (Nematoda Life Stage, in situ reporter) PMID:15314642
- ceh-48 (One cut domain family member): (L4 larva Ce, in situ reporter) PMID:32814896
- ceh-74 (Homeobox domain-containing protein): (L4 larva Ce, in situ reporter) PMID:32814896
- unc-103 (Cyclic nucleotide-binding domain-containing protein;Potassium voltage-gated channel unc-103): (Nematoda Life Stage, in situ reporter) PMID:16399684
- ceh-39 (Homeobox protein ceh-39): (L4 larva Ce, in situ reporter) PMID:32814896
- nphp-1 (Nephrocystin-1-like protein): (Nematoda Life Stage, in situ reporter) PMID:15693946
- let-756 (Protein let-756): (Nematoda Life Stage, in situ reporter) PMID:20537990
- madd-4 (Protein madd-4): (Nematoda Life Stage, in situ reporter) PMID:22014523
- osm-5 (Intraflagellar transport protein 88 homolog): (Nematoda Life Stage, immunohistochemistry) PMID:11290289; (Nematoda Life Stage, in situ reporter) PMID:11290289
- coel-1 (Tubulin-specific chaperone cofactor E-like protein): (Nematoda Life Stage, in situ reporter) PMID:24098140
- osm-6 (Intraflagellar transport protein 52 C-terminal domain-containing protein): (Nematoda Life Stage, in situ reporter) PMID:9475731
- goa-1 (Guanine nucleotide-binding protein G(o) subunit alpha): (Nematoda Life Stage, in situ reporter) PMID:7886454
- ceh-100 (Homeobox domain-containing protein): (L4 larva Ce, expression assay) PMID:32814896
- eat-4 (Major facilitator superfamily (MFS) profile domain-containing protein;putative vesicular glutamate transporter eat-4): (Nematoda Life Stage, in situ reporter) PMID:9870947; (Nematoda Life Stage, in situ reporter) PMID:24243022
- che-2 (WD_REPEATS_REGION domain-containing protein): (Nematoda Life Stage, in situ reporter) PMID:10518500
- bbs-5 (BBSome complex member bbs-5): (Nematoda Life Stage, in situ reporter) PMID:15137946
- ceh-18 (Homeobox protein ceh-18;POU domain protein): (L4 larva Ce, in situ reporter) PMID:32814896
- ocr-2 (Ion transport domain-containing protein): (Nematoda Life Stage, in situ reporter) PMID:33378642
- ceh-58 (Homeobox domain-containing protein): (L4 larva Ce, expression assay) PMID:32814896
- nphp-4 (uncharacterized protein): (Nematoda Life Stage, in situ reporter) PMID:15693946
- acr-5 (Acetylcholine receptor subunit alpha-type acr-5): (Nematoda Life Stage, in situ reporter) PMID:33378642
- casy-1 (Calsyntenin C-terminal domain-containing protein;Secreted calsyntenin-1): (Nematoda Life Stage, in situ reporter) PMID:20537990
- ser-2 (G-protein coupled receptors family 1 profile domain-containing protein;Tyramine receptor Ser-2): (Nematoda Life Stage, in situ reporter) PMID:14568548; (Nematoda Life Stage, in situ reporter) PMID:33378642
- sox-2 (HMG box domain-containing protein;Transcription factor sox-2): (Nematoda Life Stage, RNA in situ) PMID:26153233; (Nematoda Life Stage, in situ reporter) PMID:26341465
- lgc-38 (Gamma-aminobutyric acid receptor subunit beta): (Nematoda Life Stage, in situ reporter) PMID:27740909
- ceh-89 (Homeodomain-only protein): (L4 larva Ce, expression assay) PMID:32814896
- nsy-7 (Transcription factor nsy-7): (L4 larva Ce, in situ reporter) PMID:32814896
- asic-2 (Degenerin-like protein asic-2): (Nematoda Life Stage, in situ reporter) PMID:29301909
- myrf-1 (Myelin regulatory factor homolog 1, N-terminal): (Nematoda Life Stage, in situ reporter) PMID:20537990
- ace-1 (Acetylcholinesterase 1): (Nematoda Life Stage, in situ reporter) PMID:10438595
- pdfr-1 (Calcitonin receptor-like protein 1): (Nematoda Life Stage, in situ reporter) PMID:23143519
- alr-1 (Homeobox ARX homolog alr-1): (L4 larva Ce, in situ reporter) PMID:32814896
- vab-3 (Paired box protein 6 homolog): (Nematoda Life Stage, in situ reporter) PMID:24243022
- dylt-2 (Tctex1 domain-containing protein 2): (Nematoda Life Stage, in situ reporter) PMID:15790967
- lin-41 (Protein lin-41): (Nematoda Life Stage, expression assay) PMID:35622497
- ceh-88 (Homeobox domain-containing protein): (L4 larva Ce, in situ reporter) PMID:32814896
- uig-1 (PH domain-containing protein;Protein vav): (Nematoda Life Stage, in situ reporter) PMID:20537990
- ceh-32 (Homeobox protein ceh-32): (L4 larva Ce, expression assay) PMID:32814896
- egl-3 (Neuroendocrine convertase 2): (Nematoda Life Stage, in situ reporter) PMID:20537990
- clc-6 (Clc-like protein): (Nematoda Life Stage, in situ reporter) PMID:15693946
- jbts-14 (Transmembrane protein 237 homolog): (Nematoda Life Stage, in situ reporter) PMID:15693946
- grd-8 (Ground-like domain-containing protein): (Nematoda Life Stage, in situ reporter) PMID:17076889
- lgc-41 (Ligand-Gated ion Channel): (Nematoda Life Stage, in situ reporter) PMID:36413500
- dhc-3 (Dynein Heavy Chain): (Nematoda Life Stage, in situ reporter) PMID:33378642
- tub-1 (Tubby protein homolog 1): (Nematoda Life Stage, in situ reporter) PMID:15790967
- idpp-1 (SXP/RAL-2 family protein Ani s 5-like cation-binding domain-containing protein): (Nematoda Life Stage, in situ reporter) PMID:20537990
